ZMAT4 human tf ARCHS4 coexpression
Homo sapiens, Enrichr library ARCHS4 TFs Coexp

Set type: genes whose expression correlates most with the named gene across public RNA-seq samples
Resource: http://amp.pharm.mssm.edu/archs4

Genes (299):
ABI2 AC006042.8 AC007906.1 AC010900.2 AC073410.1 ACTL6B ACVR2A ADAM3B ADGRB3 ADGRL2 ADGRL3 AJAP1 ANK2 ANKRD46 ARFIP1 ARL6IP1 ARMH2 ARNT2 ATOH7 ATP6V1D ATP6V1G2 ATP8A1 ATP9A ATRNL1 BEX1
BEX2 BEX3 BEX4 BEX5 BTF3L4 C14orf132 C4orf50 CACNG7 CADM2 CALM2 CAMK2N1 CAMK4 CAMTA1 CASD1 CBLN2 CBX3P3 CCDC184 CCDC90B CD200 CD24 CDH18 CDH2 CDKL5 CECR2 CELF4
CEP170 CHL1 CLASP2 CLVS2 COPS8 COXFA4 CPEB3 CREG2 CRIPTO CSRNP3 CTC-487M23.8 CTNND2 CXADR CXXC4 CYCS CYCSP35 DCLK1 DEAF1 DGKB DGKI DIP2C-AS1 DLGAP1 DNER DOCK3 DOK5
DPH6 DPP10 DPP6 DPY30 DPYSL2 EIF5A2P1 ELAVL2 ELMOD1 ESRRG FAM32A FBXO16 FOXP2 FRMPD4 FRRS1L FSTL5 FUT9 FZD3 G2E3 GABARAPL2 GABRB3 GABRR1 GALNT17 GALNT8 GEMIN2 GNAO1
GNG3 GPR19 GRIA2 GRIA4 GRIK1 GRIN2A GRM5 GSTA4 GUCY1A2 HACD3 HCN3 HDAC2 HECW1 HMGCR HMGN1P2 HS3ST5 IFT43 IGSF11 JAM3 KCNH1 KCNH8 KCNS2 KHDRBS2 KIF21A KIF3A
KIF5C KIFAP3 KLHDC9 KLHL1 KLHL13 KPNA2 L1TD1 LONRF2 LRCH3 LRRC3B LRRC40 LRRIQ1 LRRN1 LSAMP MACIR MAGED1 MAGEL2 MAP1LC3B MAP2 MC4R MCFD2P1 MDH1 METTL4 MLLT11 MORN4
MSANTD3-TMEFF1 MTMR7 MTMR9 MYT1L NAP1L2 NAP1L3 NAPB NCALD NCAM1 NCBP2 NCKAP5 NDUFS4 NEFL NEIL3 NFYB NLGN1 NLGN4X NLGN4Y NMNAT2 NOVA1 NRCAM NREP NTRK3 OPRK1 OR13E1P
OTUD7A PAK3 PBX3 PCDH10 PCDH7 PCDH9 PCDHB10 PCLO PEG10 PGAP1 PGK1 PGM2L1 PIP4P2 PJA2 PKIA PLPPR5 PNMA2 POLR3G POU1F1 POU5F1B PPIL4 PPM1E PPP2R2B PRICKLE1 PRKRA
PTPN5 PTPRD RAB2B RAB3C RALGAPA1P1 RALYL RFX4 RMI1 RNF8 RNFT2 RP11-240B13.2 RP11-359H18.2 RP11-403B2.10 RP11-508N22.9 RP11-546B8.3 RP11-546B8.6 RP3-403A15.5 RP5-972B16.2 RTN1 RUFY3 RUNDC3B SCN1A SCN2A SCN3B SCN8A
SCOC SCRT2 SERTAD4 SGIP1 SHC3 SINHCAF SIX6 SLC16A14 SLC17A6 SLC39A10 SLITRK1 SMIM10L2A SNCAIP SNRPE SNRPN SPX SS18L2 ST6GALNAC5 STK39 STMN1 STMN2 STXBP5L STXBP6 SUMO1 SUMO2
SYT1 SYT11 SYT6 TACR3 TAF3 TCEAL7 TENM1 TERF1 TIA1 TMEFF2 TMEM132B TMEM14A TMEM178A TMEM178B TMOD2 TMSB15A TNIK TREH TRIB2 TRIM2 TRIM59 TSG101 TTLL7 UBE2E3 UBE2V2
UCHL1 UGGT2 UNC5C USP44 VANGL2 VASH2 VSNL1 VTA1 XKR4 YAE1 YIPF5 ZBTB20 ZBTB8B ZC2HC1A ZFP1 ZIC2 ZNF138 ZNF239 ZNF260 ZNF365 ZNF462 ZNF483 ZNF532 ZNF738
